Relations of Homo sapiens MTCL3 in curated interaction databases, through Pathway Commons

MTCL3 interacts with ANKRD20A1 (BioGRID) [PMID 33961781]; ANKRD20A2P (BioGRID) [PMID 33961781]; B3GNT7 (BioGRID) [PMID 33961781]; CDK5RAP2 (IntAct) [PMID 35709258]; CEP63 (IntAct) [PMID 35709258]; DISC1 (IntAct) [PMID 31413325]; EFHD1 (BioGRID) [PMID 33961781]; EIF1AX (BioGRID) [PMID 33961781]; HS2ST1 (IntAct/BioGRID) [PMID 28514442]; KIF14 (BioGRID) [PMID 31586073]; MAPT (IntAct) [PMID 35063084]; MCOLN2 (BioGRID) [PMID 33961781]; NRBF2 (IntAct/BioGRID) [PMID 26186194, 28514442, 33961781]; NTRK1 (BioGRID) [PMID 25921289]; PPP2R1A (BioGRID) [PMID 33961781]; PPP2R5A (BioGRID) [PMID 33961781]; PPP2R5B (BioGRID) [PMID 33961781]; PPP2R5E (BioGRID) [PMID 33961781]; PRKCB (BioGRID) [PMID 33961781]; PRSS16 (BioGRID) [PMID 33961781]; REEP5 (IntAct/BioGRID) [PMID 28514442, 33961781]; RIOK2 (BioGRID) [PMID 33961781]; RTN4 (BioGRID) [PMID 35271311]; SCN3B (IntAct/BioGRID) [PMID 28514442, 33961781]; SGO1 (BioGRID) [PMID 33961781].
MTCL3 interacts with SNRPN (BioGRID) [PMID 33961781]; SPECC1L (BioGRID) [PMID 33961781]; TFAP4 (BioGRID) [PMID 19505873]; TNIK (IntAct) [PMID 31413325]; TRAF3IP1 (IntAct) [PMID 31413325]; TRIM67 (BioGRID) [PMID 36215168]; ZNF214 (IntAct/BioGRID) [PMID 28514442]; ZNF276 (BioGRID) [PMID 33961781].